# positive regulation of extracellular matrix assembly

Organism: Homo sapiens
Source: Harmonizome dataset GO Biological Process Annotations 2023
Set type: biological process
Association: gene-biological process associations from curated gene annotations
Measurement: association by literature curation

Any process that activates or increases the frequency, rate or extent of extracellular matrix assembly. (Gene Ontology, GO_1901203)

Genes (9):
- CLASP1 (cytoplasmic linker associated protein 1)
- CLASP2 (cytoplasmic linker associated protein 2)
- DAG1 (dystroglycan 1)
- EMILIN1 (elastin microfibril interfacer 1)
- PHLDB1 (pleckstrin homology like domain family B member 1)
- PHLDB2 (pleckstrin homology like domain family B member 2)
- RGCC (regulator of cell cycle)
- SMAD3 (SMAD family member 3)
- TGFB1 (transforming growth factor beta 1)

Link: http://amigo.geneontology.org/amigo/term/GO_1901203
